Organism: Macaca mulatta
Source: Gene Ontology annotations
Aspect: biological process
Evidence codes: IBA biological aspect of ancestor; IEA electronic annotation

Genes annotated directly (5):
- NRXN2 (neurexin 2): involved in, IBA
- NRXN1 (neurexin 1): involved in, IBA
- NRXN3 (neurexin 3): involved in, IBA
- NLGN2 (neuroligin 2): involved in, IEA
- ZDHHC12 (zinc finger DHHC-type palmitoyltransferase 12): involved in, IEA

GO term: gephyrin clustering involved in postsynaptic density assembly
The clustering process in which gephyrin molecules are localized to distinct domains in the postsynaptic density as part of postsynaptic density assembly. Gephyrin is a component of the postsynaptic protein network of inhibitory synapses.
Identifier: GO:0097116
Parent terms: is a protein localization to synapse; part of postsynaptic density assembly
